Disease: NESCAV syndrome
Species: Rattus norvegicus
Database: Alliance of Genome Resources disease annotations
Description: An autosomal dominant intellectual developmental disorder that has material basis in an autosomal dominant mutation of the KIF1A gene on chromosome 2q37.3.
Identifier: DOID:0070039
Synonyms: autosomal dominant intellectual disability 9; autosomal dominant mental retardation 9; autosomal dominant non-syndromic intellectual disability 9; MRD9; NESCAVS; neurodegeneration and spasticity with or without cerebellar atrophy or cortical visual impairment
Parent terms: is a autosomal dominant intellectual developmental disorder
Evidence codes: IEA electronic annotation

Associated genes (1):
- Kif1a (kinesin family member 1A): implicated via orthology, IEA based on KIF1A (Hsa)
